# ARNT (aryl hydrocarbon receptor nuclear translocator)

Organism: Homo sapiens
Source: TransmiR v3, literature

Activated microRNAs (3):
- hsa-mir-106b: PMID 24798859
- hsa-mir-25: PMID 24798859
- hsa-mir-93: feedback loop; PMID 24798859

Repressed microRNAs (1):
- hsa-mir-101: PMID 20478051
